D-alanine-D-alanine ligase activity
Aspergillus nidulans FGSC A4, Gene Ontology annotations

Catalysis of the reaction: 2 D-alanine + ATP = D-alanyl-D-alanine + ADP + 2 H+ + phosphate.

Identifier: GO:0008716
Parent terms: is a acid-amino acid ligase activity
Aspect: molecular function
Evidence codes: IBA biological aspect of ancestor; IEA electronic annotation

Genes annotated directly (1):
- ANIA_03505 (uncharacterized protein): enables, IBA; IEA
